postsynaptic specialization membrane (GO:0099634)
Rattus norvegicus, miEAA, GO Annotations indirect mature

microRNAs (2):
rno-miR-223-3p rno-miR-17-5p
